Set: CCK
Species: Homo sapiens
Database: Harmonizome dataset Pathway Commons Protein-Protein Interactions
Description: cholecystokinin. Cholecystokinin is a brain/gut peptide. In the gut, it induces the release of pancreatic enzymes and the contraction of the gallbladder. In the brain, its physiologic role is unclear. The cholecystokinin pro-hormone is processed by endo- and exo-proteolytic cleavages. Two transcript variants encoding the same protein have been found for this gene. [provided by RefSeq, Mar 2010] (NCBI Entrez Gene Database, 885)
Link: http://www.ncbi.nlm.nih.gov/gene/885
Set type: interacting protein
Association: protein-protein associations from low-throughput or high-throughput protein-protein interaction data
Measurement: association by data aggregation

Genes (7):
- CCKAR (cholecystokinin A receptor)
- CCKBR (cholecystokinin B receptor)
- CPE (carboxypeptidase E)
- ENPEP (glutamyl aminopeptidase)
- MEP1A (meprin A subunit alpha)
- MEP1B (meprin A subunit beta)
- UBC (ubiquitin C)
